Organism: Homo sapiens
Source: Enrichr library Rummagene signatures
Set type: gene sets mined from supplementary tables of open-access papers
Resource: https://rummagene.com/

Labelled down (187):
PCOLCE2 LAMB1 THBS2 HMOX1 CKAP2 GLIPR2 FMN2 CDC42EP1 CENPF PCK2 ID1 TENT5A DDIT4 PHLDB2 FBLN7 ANGPTL2 EVL CBS CDCA2 P2RY6 KRT80 GPER1 IGFBP6 ADAM12 LRRC15
CTNNAL1 SPOCK1 KLF4 CADM1 PDE1C KIF4B PCNX2 CTH VCAM1 FGF5 TGFBI PLEKHA4 TRIM2 PLK4 PTPN13 ANKRD29 JUN ACTC1 APOBEC3D DCPS SLC16A9 RARRES1 ERCC6L EBF3 PSG3
PSG6 CDK5RAP2 PFKP ABL1 PBK MOCOS KRTAP1-4 HMGA1 NGF CEACAM1 CCNF DLX1 HS3ST3A1 KRTAP1-1 MARCKSL1 BHLHE40 FOXF2 NDC80 TUBB3 MNS1 NRP1 ARAP3 TKT KRT14 NUDT1
COL6A2 EPHX1 CCDC112 PAFAH1B3 FOXQ1 COL6A3 EGR1 APOBEC3H PSD3 CUL4B SACK1D VCAN NEK2 IRS1 ENG POLE BRCA1 PKIA APOBEC3F TSKU TCF3 CEACAM5 KIAA0586 ARHGAP22 SVIL
BAIAP2 EPHB4 FAM107B PRKCA LAMA5 TSHZ1 GLT8D2 PYGL ABHD10 IMPDH2 ALDH1A3 CEACAM7 BCL3 ADCY4 NRIP1 EML4 APOBEC3B E2F7 LOXL1 ACKR3 SLC7A5 RFC3 RDH5 ALDOC MAP1A
KIF4A APOBEC3G FAH ST3GAL5 RASSF2 POLQ KAZALD1 KIF23 POLA1 RAC2 NEK7 BCAT1 LDB2 LPXN CDC25B ENO2 GALNT5 COL6A1 CEACAM6 GJC2 MMP2 KRTAP1-3 KIF20B PSG4 DOCK2
TM4SF1 DHRS3 CXCL12 SH2D4A HAS2 NAV1 KRT33A KRTAP1-5 LYPD1 CD44 CAPN5 SOX18 GJA1 PITX2 SRPX HOXD12 PCOLCE PSG8 PAX6 PLPP4 TUBB2B PENK GPI LRRC32 SLC16A2
PSG7 SYNJ2 KIF14 ECM1 PLAU CCNB1 PSG1 SMAD6 PSG9 GPT2 PDZRN3 BNC2

Gene set: PMC5365211-mmc2.xlsx-Table 2-Down-regulated OB Induced Genes 2FC P 0 01
Study: PMC5365211
